abnormal heart position or orientation
Mus musculus, Mouse Genome Informatics, Mammalian Phenotype annotations of single-gene genotypes

the heart is displaced from the normal left-sided position and/or orientation

Identifier: MP:0006065
Parent terms: is a abnormal heart morphology
Child terms with annotated genes: dextrocardia (70); mesocardia (28); right atrial isomerism (18); left atrial isomerism (10); atrial situs inversus (2); superior-inferior ventricles (10); ectopia cordis (5)

Genes whose perturbation gives this phenotype (30):
- Acvr2b (activin receptor IIB): Acvr2b<tm1Enl>/Acvr2b<tm1Enl> PMID:9242489
- Atmin (ATM interactor): Atmin<tm1.1Jhh>/Atmin<tm1.1Jhh> PMID:20975950
- B9d2 (B9 protein domain 2): B9d2<tm1a(EUCOMM)Wtsi>/B9d2<tm1a(EUCOMM)Wtsi>
- Bmp2 (bone morphogenetic protein 2): Bmp2<tm1Brd>/Bmp2<tm1Brd> PMID:8898212
- Cited2 (Cbp/p300-interacting transactivator, with Glu/Asp-rich carboxy-terminal domain, 2): Cited2<tm1Bha>/Cited2<tm1Bha> PMID:15475956
- Fgf10 (fibroblast growth factor 10): Fgf10<tm1Ska>/Fgf10<tm1Ska> PMID:16687131
- Foxj1 (forkhead box J1): Foxj1<tm1.1(cre/ERT2/GFP)Htg>/Foxj1<tm1.1(cre/ERT2/GFP)Htg> PMID:37158461
- Foxp4 (forkhead box P4): Foxp4<tm1Eem>/Foxp4<tm1Eem> PMID:15361625
- Hoxb (homeobox B cluster): Hoxb<tm1Brd>/Hoxb<tm1Brd> PMID:10885747
- Hoxb4 (homeobox B4): Hoxb4<tm1Nrm>/Hoxb4<tm1Nrm> PMID:11518511
- Kif7 (kinesin family member 7): Kif7<dda>/Kif7<dda> PMID:23650387
- l11Jus14: l11Jus14/l11Jus14 PMID:16466971
- Lefty1 (left right determination factor 1): Lefty1<tm1Hmd>/Lefty1<tm1Hmd> PMID:9708731
- Lrrc56 (leucine rich repeat containing 56): Lrrc56<em1(IMPC)Tcp>/Lrrc56<em1(IMPC)Tcp>
- Ltap1 (lipid transport auxiliary protein 1): 4933434E20Rik<tm1a(EUCOMM)Wtsi>/4933434E20Rik<tm1a(EUCOMM)Wtsi>
- Mab21l2 (mab-21-like 2): Mab21l2<tm1Nao>/Mab21l2<tm1Nao> PMID:15385160
- Megf8 (multiple EGF-like-domains 8): Megf8<hlb611>/Megf8<hlb611> PMID:34486668
- Mosmo (modulator of smoothened): Mosmo<em1Rroh>/Mosmo<em1Rroh> PMID:34486668
- Nodal (nodal growth differentiation factor): Nodal<tm2Rob>/Nodal<tm2Rob> PMID:12091315; Nodal<tm1Hmd>/Nodal<tm1Hmd> PMID:12654299
- Otub1 (OTU domain, ubiquitin aldehyde binding 1): Otub1<tm1b(EUCOMM)Hmgu>/Otub1<+>
- Pdlim3 (PDZ and LIM domain 3): Pdlim3<tm1Krc>/Pdlim3<tm1Krc> PMID:11329061
- Pitx2 (paired-like homeodomain transcription factor 2): Pitx2<tm1Sac>/Pitx2<tm1Sac> PMID:10498698; Pitx2<tm2Sac>/Pitx2<tm2Sac> PMID:10498698
- Rpgrip1l (Rpgrip1-like): Rpgrip1l<tm1a(EUCOMM)Wtsi>/Rpgrip1l<tm1a(EUCOMM)Wtsi>
- Sh3pxd2a (SH3 and PX domains 2A): Sh3pxd2a<tm1b(EUCOMM)Wtsi>/Sh3pxd2a<tm1b(EUCOMM)Wtsi>
- Smg9 (SMG9 nonsense mediated mRNA decay factor): Smg9<tm1b(EUCOMM)Wtsi>/Smg9<tm1b(EUCOMM)Wtsi>
- Sos1 (SOS Ras/Rac guanine nucleotide exchange factor 1): Sos1<tm1Dlb>/Sos1<tm1Dlb> PMID:9030684
- Tll1 (tolloid-like): Tll1<tm1Dgr>/Tll1<tm1Dgr> PMID:10331975
- Trp53bp2 (transformation related protein 53 binding protein 2): Trp53bp2<tm1Xlu>/Trp53bp2<tm1Xlu> PMID:27447114
- Vcl (vinculin): Vcl<tm1Eda>/Vcl<tm1Eda> PMID:9486805
- Zic3 (zinc finger protein of the cerebellum 3): Zic3<tm1Bca>/Zic3<tm1Bca> PMID:23184148; Zic3<tm1Bca>/Zic3<tm1Bca> PMID:11959836; Zic3<tm1Bca>/Y PMID:11959836; 1 more

Further genes annotated to more specific terms (73):
- Odad4 (outer dynein arm complex subunit 4)
- b2b2025Clo
- b2b2059Clo
- Odad3 (outer dynein arm docking complex subunit 3)
- gpg5
- b2b1700Clo
- Dnaaf11 (dynein axonemal assembly factor 11)
- Ciroz (ciliated left-right organizer protein containing ZP-N domains)
- gpg4
- Cntrl (centriolin)
- b2b227Clo
- Dnaaf2 (dynein, axonemal assembly factor 2)
- Nkx2-5 (NK2 homeobox 5)
- Myh10 (myosin, heavy polypeptide 10, non-muscle)
- Pkd1l1 (polycystic kidney disease 1 like 1)
- Gas2l2 (growth arrest-specific 2 like 2)
- gpg3
- Lefty2 (left-right determination factor 2)
- b2b1146Clo
- b2b2362Clo
- gpg2
- l11Jus16
- lrm2
- lrm1
- Dnah5 (dynein, axonemal, heavy chain 5)
- Odad2 (outer dynein arm docking complex subunit 2)
- Pkd2 (polycystin 2, transient receptor potential cation channel)
- Daw1 (dynein assembly factor with WDR repeat domains 1)
- Cfap45 (cilia and flagella associated protein 45)
- Dema1 (DPM1 ER membrane anchor 1)
- Pcsk6 (proprotein convertase subtilisin/kexin type 6)
- b2b2821Clo
- Dynll1 (dynein light chain LC8-type 1)
- Mks1 (MKS transition zone complex subunit 1)
- b2b1519Clo
- b2b2350Clo
- b2b1801Clo
- b2b2696.1Clo
- B9d1 (B9 protein domain 1)
- Drc1 (dynein regulatory complex subunit 1)
- Pcsk5 (proprotein convertase subtilisin/kexin type 5)
- Tbc1d32 (TBC1 domain family, member 32)
- Foxh1 (forkhead box H1)
- b2b2966Clo
- b2b2736Clo
- Pierce1 (piercer of microtubule wall 1)
- Dnaaf3 (dynein, axonemal assembly factor 3)
- tga
- Invs (inversin)
- Cc2d2a (coiled-coil and C2 domain containing 2A)
- Anks6 (ankyrin repeat and sterile alpha motif domain containing 6)
- Slit3 (slit guidance ligand 3)
- gpg1
- Ccdc39 (coiled-coil domain containing 39)
- Psme4 (proteasome (prosome, macropain) activator subunit 4)
- b2b1249Clo
- Enkur (enkurin, TRPC channel interacting protein)
- Gdf1 (growth differentiation factor 1)
- b2b1456Clo
- b2b1060Clo
- Lama5 (laminin, alpha 5)
- Bicc1 (BicC family RNA binding protein 1)
- Dnaaf4 (dynein axonemal assembly factor 4)
- b2b2696Clo
- b2b2101Clo
- Dnai1 (dynein axonemal intermediate chain 1)
- Rfx3 (regulatory factor X, 3 (influences HLA class II expression))
- Cfc1 (cryptic, EGF-CFC family member 1)
- Dnah11 (dynein, axonemal, heavy chain 11)
- Mgrn1 (mahogunin, ring finger 1)
- Cplane2 (ciliogenesis and planar polarity effector 2)
- Zic2 (zinc finger protein of the cerebellum 2)
- Nat8f5 (N-acetyltransferase 8 (GCN5-related) family member 5)
